Organism: Danio rerio
Source: Alliance of Genome Resources curated wild-type expression
Aspect: zebrafish anatomy

Genes expressed here (1):
- zp3 (zona pellucida glycoprotein 3): (Larval:Days 21-29, RNA in situ) PMID:16481590

Structure: gamete
A mature sexual reproductive cell having a single set of unpaired chromosomes.
Identifier: ZFA:0009156
Synonyms: gametes
Parent terms: is a anatomical entity; is a germ line cell; part of gonad
